GO term: embryonic digestive tract development
Species: Mus musculus
Database: Gene Ontology annotations
Description: The process whose specific outcome is the progression of the gut over time, from its formation to the mature structure during embryonic development. The gut is the region of the digestive tract extending from the beginning of the intestines to the anus.
Identifier: GO:0048566
Parent terms: is a digestive tract development; is a embryonic organ development
Child terms with annotated genes: embryonic digestive tract morphogenesis (21); embryonic ectodermal digestive tract development (2)
Aspect: biological process
Evidence codes: IEA electronic annotation; IGI genetic interaction; IMP mutant phenotype; ISO sequence orthology; ISS sequence or structural similarity

Genes annotated directly (18):
- Ada (adenosine deaminase): acts upstream of or within, IMP (results in development of small intestine epithelium) PMID:7670465
- Fgf9 (fibroblast growth factor 9): acts upstream of or within, IMP (results in development of hindgut) PMID:16308329
- Foxf1 (forkhead box F1): acts upstream of or within, IGI with Foxf2 (results in development of gut) PMID:16439479
- Sall1 (spalt like transcription factor 1): involved in, ISO
- Gli2 (GLI-Kruppel family member GLI2): acts upstream of or within, IMP PMID:10693670
- Rarres2 (retinoic acid receptor responder (tazarotene induced) 2): involved in, IEA; ISO
- Sct (secretin): involved in, IEA
- Aldh1a2 (aldehyde dehydrogenase family 1, subfamily A2): acts upstream of or within, IMP PMID:16806149
- Foxf2 (forkhead box F2): acts upstream of or within, IGI with Foxf1 (results in development of colon) PMID:16439479
- Tgfb2 (transforming growth factor, beta 2): involved in, ISS; IEA
- Pkdcc (protein kinase domain containing, cytoplasmic): involved in, IMP PMID:19097194
- Fgf10 (fibroblast growth factor 10): acts upstream of or within, IMP (results in development of rectum epithelium) PMID:16308329
- Tnf (tumor necrosis factor): involved in, IEA
- Gli3 (GLI-Kruppel family member GLI3): acts upstream of or within, IMP PMID:10693670
- Pcsk5 (proprotein convertase subtilisin/kexin type 5): involved in, IMP PMID:18519639; ISO
- Myb (Myb proto-oncogene, transcription factor): acts upstream of or within, IMP (results in development of gut) PMID:10523863
- Stra6 (stimulated by retinoic acid gene 6): involved in, ISO
- Rarb (retinoic acid receptor, beta): involved in, IEA; ISO

Further genes annotated to more specific terms (19):
Fgfr2 Gata4 Hlx Hnf1b Id2 Ihh Nipbl Ovol2 Pdgfra Pitx2 Rbpms2 Shh Shox2 Six2 Sox11 Tcf21 Tcf7 Tcf7l2 Vps52
